# colon polyps

Organism: Rattus norvegicus
Source: Rat Genome Database, Mammalian Phenotype annotations

abnormal tissue masses that protrude into the lumen of the colon and are tethered to the wall of the colon

Genes whose perturbation gives this phenotype (1):
- Apc (APC regulator of WNT signaling pathway): PMID:17360473

Identifier: MP:0003269
Synonyms: colonic polyps
Parent terms: is a abnormal colon morphology; is a intestine polyps
